# Magnolol

Organism: Homo sapiens
Source: DSigDB
Evidence: PubChem bioassay activity

Targets (11):
- NPY2R (neuropeptide Y receptor Y2)
- TDP1 (tyrosyl-DNA phosphodiesterase 1): Potency 14.581 uM; Potency 20.5962 uM
- SLC5A7 (solute carrier family 5 member 7): IC50 1.7039 uM; IC50 2.88657 uM
- HCRTR1 (hypocretin receptor 1)
- KCNK9 (potassium two pore domain channel subfamily K member 9)
- CACNA1H (calcium voltage-gated channel subunit alpha1 H)
- NPY1R (neuropeptide Y receptor Y1)
- GLP1R (glucagon like peptide 1 receptor): Potency 11.2202 uM
- MC4R (melanocortin 4 receptor)
- WEE1 (WEE1 G2 checkpoint kinase)
- PPP5C (protein phosphatase 5 catalytic subunit)
